# muscle cell of abdominal 7 ventral longitudinal muscle 2

Organism: Drosophila melanogaster
Source: FlyBase phenotype annotations (phenotypic class, or the anatomical structure affected)

Any muscle cell (FBbt:00005074) that is part of some abdominal 7 ventral longitudinal muscle 2 (FBbt:00058740).

Genes whose perturbation gives this phenotype (1):
- numb (numb): numb<1> PMID:8426233

Identifier: FBbt:00000938
Synonyms: A7 VL2 cell
Parent terms: is a muscle cell of A1-7 ventral longitudinal muscle 2; is a abdominal 7 ventral longitudinal muscle cell; part of abdominal 7 ventral longitudinal muscle 2
